Fibrous histiocytoma of tendon sheath
Homo sapiens, DisGeNET, all sources

UMLS: C1318543
Class: Neoplastic Process

Score below 0.1, mostly text-mined (13):
CSF1 CSF2 AR CBL CLU COL6A3 CSF1R JAK2 NTRK1 PTH PTHLH SST TP53
